CAPSAICIN
Homo sapiens, Harmonizome dataset DGIdb Drug Targets 2026

A capsaicinoid that has formula C18H27NO3. (Chemical Entities of Biological Interest Ontology, CHEBI_3374)

Link: https://dgidb.org/results?searchType=drug&searchTerms=CAPSAICIN
Set type: drug
Association: protein-drug associations by data aggregation and curation
Measurement: association by data aggregation

Genes (16):
- SCG5 (secretogranin V)
- RNASEH2A (ribonuclease H2 subunit A)
- PCNA (proliferating cell nuclear antigen)
- EPOR (erythropoietin receptor)
- LIF (LIF interleukin 6 family cytokine)
- NTF3 (neurotrophin 3)
- TRPV1 (transient receptor potential cation channel subfamily V member 1)
- NT5E (5'-nucleotidase ecto)
- GFAP (glial fibrillary acidic protein)
- CFTR (CF transmembrane conductance regulator)
- BDNF (brain derived neurotrophic factor)
- ABCB1 (ATP binding cassette subfamily B member 1)
- CYP1A2 (cytochrome P450 family 1 subfamily A member 2)
- NFE2L2 (NFE2 like bZIP transcription factor 2)
- ALDH1A1 (aldehyde dehydrogenase 1 family member A1)
- CYP3A4 (cytochrome P450 family 3 subfamily A member 4)
